# S100A7A

Organism: Homo sapiens
Source: miEAA, miRTarBase mature

microRNAs (15):
hsa-miR-1290 hsa-miR-130a-5p hsa-miR-130b-5p hsa-miR-216b-5p hsa-miR-23a-3p hsa-miR-23b-3p hsa-miR-23c hsa-miR-26b-5p hsa-miR-3167 hsa-miR-3180-5p hsa-miR-4753-3p hsa-miR-5004-3p hsa-miR-520a-5p hsa-miR-525-5p hsa-miR-876-5p
